Organism: Homo sapiens
Source: GeneSigDB
Tissue: Breast
Study organism: Human
Platform: OPERON_HUMANv3
Source paper: PMID 17700529, Table11

Genes (24):
BUB1 CCNA2 CDC20 CXCL12 CYP1A1 EFNB2 ERBB2 HMGB2 HSPB8 IGFBP4 IL20 ITPK1 PKIB PPM1E RNASEH2A SIAH2 SLC7A5 TFF1 THBS1 TP53INP1 TPD52L1 UBE2S UGT2B17 ZFP36L2

Signature: Breast_Williams08_35genes_ERActivation
Table 1. The 35 genes most regulated by E2 activation of ER (alpha) Genes are listed according to the ranking in array. Columns I  II  III and IV show fold-change values for the four different comparisons  that is  expression changes due to (I) E2 activation of ER  (II) ER induction in the presence of E2  (III) ER induction in the presence of ICI and (IV) E2 activation of ER/. Fold change indicates results by array  except when real-time PCR has been performed (indicated by I). Two or more probes corresponding to the same gene (same or different splice variants) showing similar results are indicated by II. Differential expression above cut-off is indicated by bold FC values; an array determined FC between 0.7 and 1.3 indicates essentially unchanged genes. III indicates that changes may be partly or fully related to the Tet-Off system and not due to ER expression (indications from control analysis).
